absent vertebral arch
Mus musculus, Mouse Genome Informatics, Mammalian Phenotype annotations of single-gene genotypes

loss of the dorsal part of a vertebra, consisting of a pair of pedicles, a pair of laminae, and seven processes (four articular processes, two transverse processes, and one spinous process)

Identifier: MP:0004603
Synonyms: absent dorsal arch; absent neural arch
Parent terms: is a abnormal vertebral arch morphology

Genes whose perturbation gives this phenotype (7):
- Brd2 (bromodomain containing 2): Brd2<em1(IMPC)Wtsi>/Brd2<em1(IMPC)Wtsi>
- Nog (noggin): Nog<tm1Amc>/Nog<tm1Amc> PMID:16712836
- Bmper (BMP-binding endothelial regulator): Bmper<tm1Ysas>/Bmper<tm1Ysas> PMID:17035289
- Grhl3 (grainyhead like transcription factor 3): Grhl3<tm1Jane>/Grhl3<tm1Jane> PMID:14608380
- Chtop (chromatin target of PRMT1): Chtop<tm1a(EUCOMM)Wtsi>/Chtop<tm1a(EUCOMM)Wtsi>
- Gas2l2 (growth arrest-specific 2 like 2): Gas2l2<tm1a(KOMP)Wtsi>/Gas2l2<tm1a(KOMP)Wtsi>
- Ltap1 (lipid transport auxiliary protein 1): 4933434E20Rik<tm1a(EUCOMM)Wtsi>/4933434E20Rik<tm1a(EUCOMM)Wtsi>
